Organism: Canis lupus familiaris
Source: Gene Ontology annotations
Aspect: biological process
Evidence codes: IEA electronic annotation

Genes annotated directly (1):
- CENPE (centromere protein E): involved in, IEA

GO term: microtubule plus-end directed mitotic chromosome migration
The cell cycle process in which chromosomes that are laterally attached to one or more mitotic spindle microtubules migrate towards the spindle equator via plus-end-directed movement along the microtubules. This process is part of mitotic metaphase plate congression.
Identifier: GO:0099606
Synonyms: plus-end directed chromosome gliding
Parent terms: is a microtubule-based movement; is a chromosome localization; is a establishment of localization in cell; is a establishment of organelle localization; is a mitotic cell cycle process; part of mitotic metaphase chromosome alignment
